cataract 15 multiple types
Drosophila melanogaster, Alliance of Genome Resources disease annotations

A cataract that has material basis in heterozygous mutation in the MIP gene on chromosome 12q13.

Identifier: DOID:0110251
Synonyms: CTRCT15; MIP-RELATED CONDITION
Parent terms: is a autosomal dominant disease; is a cataract
Evidence codes: IEA electronic annotation

Associated genes (4):
- Drip (drip): implicated via orthology, IEA based on MIP (Hsa), Mip (Mmu)
- Eglp1 (Entomoglyceroporin 1): implicated via orthology, IEA based on MIP (Hsa), Mip (Mmu)
- Eglp2 (Entomoglyceroporin 2): implicated via orthology, IEA based on MIP (Hsa), Mip (Mmu)
- Eglp4 (Entomoglyceroporin 4): implicated via orthology, IEA based on MIP (Hsa), Mip (Mmu)
